# cycling crypt base columnar cell

Organism: Homo sapiens
Source: Enrichr library Tissue Protein Expression from ProteomicsDB
Set type: proteins with high abundance in a cell line or tissue by mass spectrometry
Resource: https://www.proteomicsdb.org/

Genes (301):
AAT1, ABHD3, ACRBP, ADAMTS14, ADCY6, AGBL5, AKR1B15, AKR1E2, ALOX12B, ANKRD34C, ANKRD52, AP1AR, AP4M1, ARHGAP42, ATP4A, ATP7B, AVIL, B4GALNT1, B4GALNT2, BAIAP2L2, BANP, BCL11A, BCL11B, BCL3, BCOR,
BICC1, BMAL1, BTBD9, BTRC, C5orf24, C8orf74, CARD10, CASP2, CCDC15, CCDC191, CCDC28A, CCDC85C, CCNB2, CDC7, CDK19, CDK8, CDX1, CDX2, CENPN, CENPS, CEP85L, CFAP251, CHD9, CHRNA2, CLLU1-AS1,
CNGB1, COQ4, CRYBG2, CSPP1, CTCFL, DAB1, DACH1, DDX25, DGCR8, DGKD, DHFR2, DISC1, DNAJC24, DNAJC6, DQX1, DUSP16, DUSP19, DUSP4, DYNC2LI1, EEF1AKMT1, ELF3, ENTPD7, EPB41L4B, EPC1, EPC2,
ERICH1, ESR1, ESRRG, EXTL3, FAM133A, FAM181B, FAM220BP, FAM53A, FAR2, FASTKD3, FBXO25, FBXO38, FEZ2, FIZ1, FMO6P, FOXN4, FOXP4, GABRA4, GABRD, GADD45A, GASK1A, GATA4, GATA6, GFOD2, GHRL,
GIP, GLRX2, GMCL1, GPAT3, GPATCH1, GRIN3A, GSTA5, GZF1, HCFC2, HELB, HES1, HES4, HIC2, HNF1A, HNF4A, HNF4G, IL17F, IL3, IMMP2L, ING2, INKA2, INO80E, INTS15, IRF2, JMJD4,
KANSL2, KCNQ1, KCNS3, KLF5, KLHL22, KLHL3, LCA5, LCORL, LCT, LCTL, LGR4, LIAS, LIN37, LIN54, LMX1A, LRIG2, LRP6, LRRC8D, LRRN3, LTO1, LURAP1L, MAFK, MAGED4, MDGA2, MED13,
MED13L, MED31, MEF2C, MEP1B, MGAT3, MLLT10, MLXIP, MLXIPL, MSL3, MTMR7, MUL1, N4BP2L2, NACC2, NCOA1, NDFIP1, NETO2, NFRKB, NGEF, NLRP12, NR5A2, NRIP1, NWD1, NXT1, OCLM, OMG,
OSBPL6, OTUD7A, PAK3, PAK5, PANK3, PAOX, PAPOLG, PCDHA2, PCSK5, PDP2, PDX1, PELI1, PFKFB4, PHACTR1, PHF21A, PIH1D2, PLCH2, PLEKHH3, PLXNA2, POC1A, POLR1HASP, POLR2MP1, POLR3E, POTEF, PPARG,
PPFIA2, PPM1L, PRORSD1P, RAD17, RCBTB1, RELL2, RFPL2, RFX6, RIOK3, RIPOR3, RNF128, RNF149, RP9, RRAGD, RXRA, RXRB, S100G, SBF2, SCP2D1-AS1, SEC16B, SEC31B, SEMA5A, SFI1, SH2B1, SH3GL2,
SINHCAF, SLC25A45, SLC25A51, SLC45A1, SLC9A3, SLC9A5, SLCO3A1, SMAD1, SMOC2, SNX10, SOWAHB, SOX9, SPECC1L, SPHK2, SPTLC3, SSPOP, STAG3, STN1, STYXL1, SULT1C3, SUV39H1, TADA1, TAF5L, TBL1X, TBL1Y,
TCF12, TENT2, TENT4B, TMEM161B, TMPRSS13, TNFRSF11A, TOP3A, TREX2, TRIM36, TRIM40, TRIM63, TRPC3, TRPM7, TTC14, TUFT1, TXNDC15, UCMA, UPRT, USP3, UTP14C, VDR, WASF1, WDR24, WDR46, WFDC1,
WWP1, XKR4, ZBTB35, ZBTB7B, ZFP62, ZFPM1, ZFYVE9, ZIM3, ZKSCAN1, ZKSCAN3, ZMIZ1, ZMYM1, ZNF12, ZNF229, ZNF280C, ZNF280D, ZNF343, ZNF362, ZNF557, ZNF629, ZNF672, ZNF703, ZNF800, ZNF804B, ZP3,
ZSCAN21
